Set: fibroma
Species: Homo sapiens
Database: Enrichr library DisGeNET
Set type: genes associated with a disease
Resource: https://www.disgenet.org

Genes (22):
TGFB2, ANTXR2, FOXL2, APOD, MTOR, APC, MKI67, PDGFRB, TSC1, GRM1, SATB2, TGFA, FLNA, STK11, BRF1, CCL2, MIB1, FAP, CDC73, BRAF, CTNNB1, PTCH1
